Organism: Caenorhabditis elegans
Source: TFLink, small- and large-scale evidence

Targets (15):
chst-1, dhs-8, ears-2, gcy-33, hach-1, idhg-1, lev-9, mlcd-1, mom-1, nmad-1, sec-15, spe-48, sre-23, twk-5, wrt-3

Transcription factor: hnd-1 (Hand transcription factor 1)
